# resolution of meiotic recombination intermediates

Organism: Dictyostelium discoideum
Source: Gene Ontology annotations
Aspect: biological process
Evidence codes: IBA biological aspect of ancestor; IEA electronic annotation

The cleavage and rejoining of intermediates, such as Holliday junctions, formed during meiotic recombination to produce two intact molecules in which genetic material has been exchanged.

Genes annotated directly (1):
- DDB_G0288725 (hypothetical protein): involved in, IEA; IBA

Genes annotated directly: involved in, IBA (9):
- DDB_G0284139 (hypothetical protein)
- DDB_G0284175 (hypothetical protein)
- DDB_G0284227 (hypothetical protein)
- DDB_G0284275 (hypothetical protein)
- DDB_G0284387 (hypothetical protein)
- ercc4 (DNA excision repair protein 4)
- mus81 (crossover junction endonuclease)
- top2 (DNA topoisomerase II)
- top2mt (DNA topoisomerase II)

Identifier: GO:0000712
Parent terms: is a meiosis I cell cycle process; part of reciprocal meiotic recombination
